Relations of Homo sapiens FGFBP3 in MSigDB transcription factor motif sets, through Pathway Commons

FGFBP3 has its expression controlled by FOXA1; FOXM1; FOXO4; HNF1A; RXRA.